Disease: retinitis pigmentosa 7
Species: Rattus norvegicus
Database: Alliance of Genome Resources disease annotations
Description: A retinitis pigmentosa that has material basis in mutation in the PRPH2 gene on chromosome 6p21.
Identifier: DOID:0110383
Synonyms: retinitis pigmentosa 7, digenic; retinitis pigmentosa 7 with Bull's-eye maculopathy; ROM1-RELATED CONDITION; RP7
Parent terms: is a autosomal dominant disease; is a autosomal recessive disease; is a digenic disease; is a retinitis pigmentosa; is a Leber congenital amaurosis
Evidence codes: IEA electronic annotation

Associated genes (2):
- Rom1 (retinal outer segment membrane protein 1): implicated via orthology, IEA based on ROM1 (Hsa)
- Prph2 (peripherin 2): implicated via orthology, IEA based on PRPH2 (Hsa), Prph2 (Mmu)
